# Esrrg (estrogen-related receptor gamma)

Organism: Mus musculus
Source: TFLink, small-scale evidence

Targets (2):
- Nr0b1 (nuclear receptor subfamily 0, group B, member 1): inferred by curator [TRRUST]; PMID 16314306, 29087512
- Yy1 (YY1 transcription factor): chromatin immunoprecipitation assay, inferred by curator [GTRD, TRRUST]; PMID 19721712, 29087512, 27924024
